Transcription factor: Mpnd (MPN domain containing)
Species: Mus musculus
Database: TransmiR v3, ChIP-seq

Level 1: binding at a predicted promoter (1):
- mmu-mir-101c
